Organism: Homo sapiens
Source: Rat Genome Database disease ontology annotations
Evidence codes: IAGP association of genotype and phenotype

Genes annotated directly (1):
- PSEN2 (presenilin 2): IAGP from ClinVar

Further genes annotated to more specific terms (77):
TWNK, COQ8A, SETX, CUL4B, KIAA0586, ATP11A, TUBA1A, BCL11A, CHD8, ARSA, MT-TL1, BRAT1, TTC19, HERC1, NONO, ANKRD11, TMEM43, NOTCH3, ZC4H2, APOE, SUFU, CHRNB1, FDXR, NEFL, OTOF,
MYO15A, RAI1, EBF3, PIK3R5, TBC1D24, AIFM1, SLC17A8, PSEN1, CUX1, APTX, ARRB2, TRPV4, SURF1, SRPX2, ERCC4, MFN2, MYO7A, IQSEC2, KAT6A, SLC52A2, YWHAZ, TIMM8A, CDH18, GRIN2A, ARFGEF1,
POLR2A, SLC6A4, ANKK1, FOXP2, SMG9, H1-4, PNPLA8, DIAPH1, KIF5A, CACNA1A, AARS2, RAB33A, DIAPH3, KIF13A, CEP135, MRTFB, HGSNAT, PRPS1, KCNH1, MT-TS1, WFS1, TP63, PNKP, OPA1, SLC52A3,
CDH2, CACNA1H

Disease: agnosia
A communication disorder that is a loss of ability to recognize objects, persons, sounds, shapes, or smells while the specific sense is not defective nor is there any significant memory loss.
Identifier: DOID:4090
Synonyms: agnosias; dyspraxia; dyspraxia syndrome; visual disorientation syndrome
Parent terms: is a communication disorder; is a Perceptual Disorders
Child terms with annotated genes: alexithymia (2); anosognosia (1); apraxia (39); cortical deafness (35); pain agnosia (1); alexia (1)
